mapk
Homo sapiens, Harmonizome dataset Phosphosite Textmining Biological Term Annotations

Set type: biological term
Association: protein-biological term associations by occurrence of biological term in abstracts of publications describing phosphosite on protein
Measurement: association by text-mining

Genes (387):
RHEB, NOS2, PPP2CA, MAPK4, RBSN, E2F1, NRIP1, MAPT, CASP1, DUSP9, SMAD3, CILK1, NFE2L2, ZFYVE16, CARHSP1, KSR2, MTMR2, RCAN1, ERBB2, CSF3R, MAP2K6, PTK2, ALOX5, FPR1, RGS16,
MYB, CACNG2, PKN1, SP7, NFATC2, NCOA6, LAT, ESR1, LAT2, HSF1, DCC, CASP9, CCNB1, PTPN3, NAGK, SLC6A2, RMDN3, XBP1, MAP3K20, TAB2, TRAF3IP2, SIAH2, SREBF1, PPP1R14A, APP,
MDM2, SP1, STMN2, CDK2, MKNK2, MED1, CCT2, NR3C1, HIF1A, STK39, MAP3K5, HSPA5, PPARGC1A, ATM, KCNJ11, OPRK1, GSK3B, KCNB1, PRKCA, ARPC5, FLRT1, PNPLA8, TAOK3, CASP8, AR,
IKBKB, NCOA2, MAPK10, TAB3, STMN1, CRY1, BLVRA, MAPK6, RAF1, LCK, TCF3, STK24, NFKBIA, CFL1, CCAR1, S100A9, KCNJ3, DLG2, MSN, BAZ1B, PLA2G4A, CEBPB, CSF2RB, SFN, EP300,
JUND, DUSP16, STAT4, STAT6, LCP1, PDE4A, KRT18, SLC9A1, ETV1, IL21R, DUSP5, PDGFRB, TLR5, ESR2, FLNC, P2RX6, MAPKAPK2, LSP1, DUSP1, HNF1A, RANBP2, WNK2, GATA1, CRYAB, AGO2,
ZFP36, BAG2, RBPJ, CHEK2, TTK, PLCG1, MYL12B, FOXO1, MAP3K4, SMAD9, CCDC6, DUSP6, HRAS, ACVR1B, PPP1R12A, HSPB1, DLX5, MEF2A, THRB, WNK4, H3-3B, ACACA, RELA, IFI16, MKNK1,
GJA1, MAPK14, ELAVL1, MAPK11, PRKCD, PXN, PRKAA2, MAP3K6, CDKN1A, EIF2S1, NBN, MAP2K1, IL6ST, RPS6KA5, FGF2, LPXN, NOX5, RPS6KA1, LIME1, CAD, CBL, MITF, AEBP1, H3C1, STAT1,
PCBP2, PAK2, ATF2, VDR, PRKAA1, BMAL1, KRT20, RBM4, TIGIT, SMAD1, MAP3K7, IGF1R, PTPN7, ELK1, MAOA, MAPK3, BAD, FGFR2, GAB2, RB1, MAPK7, PGR, SERPINF1, CDC25C, TWIST1,
PTPRA, MAP3K2, RXRA, LIMK1, PTPN5, SCN8A, SYK, RPS6KB1, MET, RHOA, LYL1, PLEC, NOS3, HPSE, MAPK8IP3, AHNAK, PRKG1, PRDX6, RUNX2, GRB2, CLDN1, KRT8, MEF2C, CALD1, H3-3A,
APAF1, MAFA, SHC1, STAT5A, PRKD1, MPL, FOXG1, DDX5, OPRL1, CDC25B, TGFBR2, NCOA1, CHEK1, TAB1, AKT2, KDR, TAOK1, IRF3, NCOA3, RARB, SH2B3, CAMK2A, SYN1, SRC, STAT5B,
DOK2, TNFRSF1A, MST1R, CDC25A, RPS6KA3, IQGAP1, NOXA1, RPTOR, HMGN1, NTRK2, TSC2, FLT3, EWSR1, FGB, RPS6KA4, MBP, SPRY2, TRPC6, CHUK, PRL, IWS1, MAP2K5, CTNND2, KIDINS220, EZR,
CUL5, DCP1A, EIF4E, TFRC, MAPK8, PPARA, RPS6, NOS1, SMAD2, FRS2, RNF2, PDPK1, RET, NR1H3, PTK2B, MYD88, GRB10, TLR4, AKT1, MTOR, IRS1, BRAF, SH3BP5, KCND2, CRY2,
LIFR, EEA1, MAPK1, ADAM17, RPS27, TH, MAPKAPK3, PRKCB, BLNK, INSR, SGK1, LYN, TAOK2, CREBBP, PRKCI, FOS, PBK, FGFR1, MAP2K2, PRKCZ, TOB1, SLC9A3, DUSP29, CREM, OSMR,
MAP3K3, CAMK2B, PAK1, STAR, CDK1, GAB1, ZFYVE28, SREBF2, GATA4, SMC1A, CDH5, KLC1, BCL6, JUN, MAPKAPK5, ARRB1, RRN3, FYN, FOXO3, MYC, PPARG, NR5A1, STAT2, DAZAP1, CREB1,
CSF1R, BCL2, NCF1, MAP2K3, SOS1, SHC3, ATF1, RDX, SRF, PGRMC1, ATF7, NR4A2, MAP2K4, MAP3K11, LPCAT2, AQP2, GABRA1, TP53, OPRD1, FGFR3, EGFR, L1CAM, CDKN1B, NR4A1, PDE3A,
CASP3, ZAP70, ETS2, EPS8, KSR1, STAT3, MAPK9, GSK3A, ADK, KIT, CAV1, ZNHIT1
